AC005539.2
Homo sapiens, miEAA, NPInter mature

microRNAs (2):
- hsa-miR-216a-3p
- hsa-miR-493-5p
